P-type proton-exporting transporter activity
Mus musculus, Gene Ontology annotations

Enables the transfer of protons from one side of a membrane to the other according to the reaction: ATP + H2O + H+(in) = ADP + phosphate + H+(out). These transporters use a phosphorylative mechanism, which have a phosphorylated intermediate state during the ion transport cycle.

Identifier: GO:0008553
Synonyms: hydrogen exporting ATPase activity, phosphorylative mechanism; proton-transporting ATPase activity
Parent terms: is a proton transmembrane transporter activity; is a P-type ion transporter activity; is a ATPase-coupled monoatomic cation transmembrane transporter activity
Child terms with annotated genes: P-type potassium:proton transporter activity (3)
Aspect: molecular function
Evidence codes: ISA sequence alignment; ISO sequence orthology

Genes annotated directly (5):
- Atp5f1e (ATP synthase F1 subunit epsilon): enables, ISA PMID:10727396
- Atp5mg (ATP synthase membrane subunit g): enables, ISO PMID:10361692
- Atp6v0a4 (ATPase, H+ transporting, lysosomal V0 subunit A4): enables, ISA PMID:11498539
- Atp6v0b (ATPase, H+ transporting, lysosomal V0 subunit B): enables, ISA PMID:11441017
- Atp6v0c (ATPase, H+ transporting, lysosomal V0 subunit C): enables, ISA PMID:11441017

Further genes annotated to more specific terms (3):
Atp12a, Atp4b, Atp4a
